Organism: Homo sapiens
Source: miEAA, miRPathDB GO Biological process mature

microRNAs (2):
hsa-miR-148a-3p, hsa-miR-199a-3p

microRNA set: negative regulation of amyloid-beta formation
